Organism: Homo sapiens
Source: MSigDB 2026.2.Hs, Human Phenotype Ontology

Members (9):
- CDC73 (cell division cycle 73)
- FGFR3 (fibroblast growth factor receptor 3)
- APC (APC regulator of Wnt signaling pathway)
- LZTR1 (leucine zipper like post translational regulator 1)
- COQ6 (coenzyme Q6, monooxygenase)
- MSH3 (mutS homolog 3)
- FH (fumarate hydratase)
- SMARCB1 (SWI/SNF related BAF chromatin remodeling complex subunit B1)
- NF2 (NF2, moesin-ezrin-radixin like (MERLIN) tumor suppressor)

Gene set: HP_UTERINE_LEIOMYOMA
Uterine leiomyoma. The presence of a leiomyoma of the uterus. [https://orcid.org/0000-0002-0736-9199]
Exact source: HP:0000131
